Organism: Macaca mulatta
Source: Gene Ontology annotations
Aspect: molecular function
Evidence codes: IEA electronic annotation

Genes annotated directly (1):
- DUS2: enables, IEA

GO term: tRNA-dihydrouridine20 synthase activity
Catalysis of the reaction: a 5,6-dihydrouracil20 in tRNA + NAD(P) = H+ + a uracil20 in tRNA + NAD(P)H.
Identifier: GO:0102264
Parent terms: is a tRNA dihydrouridine synthase activity
